Organism: Xenopus laevis
Source: Xenbase phenotype annotations

Genes whose perturbation gives this phenotype (25):
- dsp.L (desmoplakin L homeolog): morpholino injection PMID:30935896; CRISPR PMID:30935896
- gsc.L (goosecoid homeobox L homeolog): morpholino injection PMID:21215263
- eps15l1.L (epidermal growth factor receptor pathway substrate 15-like 1 L homeolog): morpholino injection PMID:22724065
- dsp.S (desmoplakin S homeolog): morpholino injection PMID:30935896; CRISPR PMID:30935896
- wdr5.L (WD repeat domain 5 L homeolog): morpholino injection PMID:22813747
- cd38.L (CD38 molecule L homeolog): morpholino injection PMID:22223651
- gsc.S (goosecoid homeobox S homeolog): morpholino injection PMID:21215263
- chd1.L (chromodomain helicase DNA binding protein 1 L homeolog): morpholino injection PMID:32918369; CRISPR PMID:32918369
- rab7a.L (RAB7A, member RAS oncogene family L homeolog): morpholino injection PMID:34096568
- wdr5.S (WD repeat domain 5 S homeolog): morpholino injection PMID:22813747
- pard6b.L (par-6 family cell polarity regulator beta L homeolog): morpholino injection PMID:24204686
- otx2.S (orthodenticle homeobox 2 S homeolog): morpholino injection PMID:21215263
- adprhl1.L (ADP-ribosylhydrolase like 1 L homeolog): morpholino injection PMID:32726316
- lhx1.L (LIM homeobox 1 L homeolog): morpholino injection PMID:21215263
- lhx1.S (LIM homeobox 1 S homeolog): morpholino injection PMID:21215263
- otx2.L (orthodenticle homeobox 2 L homeolog): morpholino injection PMID:21215263
- eps15l1.S (epidermal growth factor receptor pathway substrate 15-like 1 S homeolog): morpholino injection PMID:22724065
- pard6b.S (par-6 family cell polarity regulator beta S homeolog): morpholino injection PMID:24204686
- cdh3.S (cadherin 3 S homeolog): morpholino injection PMID:22328523; mRNA injection PMID:22328523
- adprhl1.S (ADP-ribosylhydrolase like 1 S homeolog): morpholino injection PMID:32726316
- sia1.L (siamois homeodomain 1 L homeolog): mRNA injection PMID:21295564; morpholino injection PMID:21215263
- cdh3.L (cadherin 3 L homeolog): morpholino injection PMID:22328523; mRNA injection PMID:22328523
- cdx1.L (caudal type homeobox 1 L homeolog): morpholino injection PMID:38522664
- cdx1.S (caudal type homeobox 1 S homeolog): morpholino injection PMID:38522664
- chd1.S (chromodomain helicase DNA binding protein 1 S homeolog): morpholino injection PMID:32918369; CRISPR PMID:32918369

Phenotype: abnormal tail morphology
Any unspecified morphological anomaly of the tail, such as, for example, abnormal shape or colour.
Identifier: XPO:0102358
Synonyms: abnormal morphology of tail
